Signature: Leukemia_Stam09_97genes
Species: Homo sapiens
Database: GeneSigDB
Description: Table S3. Probe set IDs and descriptions  gene names  log-fold changes  and p-values  ALL (Acute lymphoblastic leukemia) samples 
Tissue: Leukemia
Study organism: Human
Platform: affy_U133Plus2
Source paper: PMID 20032505, TableS31

Genes (87):
PRKCH, CD2AP, TYROBP, RNASE3, MLC1, MT1E, CD44, IGFBP7, SLC1A4, MT1F, MAP7, MYH10, MYLK, FEZ1, ID3, CCNA1, DBN1, NEDD4, ITPA, SMAD1, LILRB1, TERF2, ZNF45, HLA-DQB1, BTK,
HOXA11, DNTT, ABTB2, SAMHD1, AL928654.7, MBNL1, LIG4, RBBP6, PROM1, FOXO1, ITPR3, SPTA1, POU2AF1, MRPL33, PRRX1, MAP3K5, CLEC11A, ANXA1, MLXIP, SPTAN1, RP1-170O19.21, SMARCA4, CEP68, PTPRC, FLNA,
AHNAK2, HOXA5, LDOC1, CD22, S100A10, DYRK3, ANXA2P3, KLRK1, DAD1, NEDD4L, VAMP5, NPR1, LTB, ALOX5, APP, MME, GPR183, CD24P4, FHIT, SERPINB1, TES, PIK3C2B, PARD3, RP4-788L13.1, RGL1,
LGALS1, SMG7, TAGLN2, ANXA2P2, S100A4, SPTBN1, LARGE1, FGFR1, EDEM1, ITPR1, GLUD1, LILRA1
